# protein localization to cell periphery

Organism: Macaca mulatta
Source: Gene Ontology annotations
Aspect: biological process
Evidence codes: IEA electronic annotation

A process in which a protein is transported to, or maintained in, the cell periphery.

Genes annotated directly (2):
- DLG1 (discs large MAGUK scaffold protein 1): involved in, IEA
- GGA2 (golgi associated, gamma adaptin ear containing, ARF binding protein 2): involved in, IEA

Further genes annotated to more specific terms (167):
A0A1D5QGH4 ABCA12 ACTN2 ANK1 ANK2 ANK3 AP3B1 ARF6 ARFRP1 ARL13A ARL13B ATP1B1 ATP1B3 ATP6AP1 BAG4 BBIP1 BLOC1S6 BLZF1 C1QL2 C1QL3 C2CD5 CACNG2 CACNG3 CACNG7 CCDC88A
CD81 CDH1 CNIH3 CRB3 DLG2 DLG4 DUOXA1 DUOXA2 EFR3A EFR3B EHD2 EHD3 EHD4 EMP2 EPHA2 ERBB2 ERBB4 EXOC4 EXOC5 EXOC7 EZR F11R FCHO2 FLNA FLOT1
FYB1 FYB2 GAK GAS6 GGA1 GGA3 GOLGA4 GOLGA7 GOLPH3 GOLPH3L GPR158 GRIP1 GRIP2 HSP90B1 HYCC1 HYCC2 IFT20 IKBKB ILK INPP5K JUP KAT2A LGI1 LHFPL4 LOC716527
LRP6 LRRC7 MESD MRAP MYADM MYO1F NETO1 NETO2 NHERF1 NHERF2 NHERF4 NKD2 NSF NSG1 OPTN PACS1 PACS2 PALM PALS1 PDZK1 PHAF1 PIGW PIP5K1A PKP2 PKP3
PLEKHF1 PPIL2 PRAM1 PREPL PRKAA1 PRKCI PRKCZ PRPH2 PTCH1 RAB11A RAB11FIP3 RAB13 RAB26 RAB27A RAB31 RAB34 RAB7A RAB8A RABEP1 RAMP1 RAMP2 RAMP3 RAP1A RAPSN RDX
RILPL1 RILPL2 ROCK1 ROCK2 SACM1L SCN3B SMURF1 SNAP23 SNAP47 SORL1 SPTBN1 STX3 STXBP1 SYS1 TESC TMED2 TMEM150A TMEM88 TNF TNFRSF1A TRIP11 TSPAN14 TSPAN15 TSPAN33 TSPAN5
TTC7A TTC7B VAMP5 VAMP7 VPS35 WDR19 WDR72 WNK3 ZDHHC2 ZDHHC22 ZDHHC23 ZDHHC3 ZDHHC4 ZDHHC5 ZDHHC7 ZDHHC8 ZFYVE27

Identifier: GO:1990778
Parent terms: is a intracellular protein localization
Child terms with annotated genes: protein localization to plasma membrane raft (1); protein localization to plasma membrane (138); protein localization to cell cortex (2); neurotransmitter receptor transport to plasma membrane (13); protein localization to ciliary membrane (11); protein localization to postsynaptic membrane (28); protein localization to cleavage furrow (2)
